Compound: CHLORZOXAZONE
Species: Homo sapiens
Database: DGIdb

Targets (5):
- CYP3A43 (cytochrome P450 family 3 subfamily A member 43): NCI
- CYP1A2 (cytochrome P450 family 1 subfamily A member 2): DTC
- CYP3A4 (cytochrome P450 family 3 subfamily A member 4): PharmGKB
- KCNMA1 (potassium calcium-activated channel subfamily M alpha 1): TEND, TdgClinicalTrial
- KCNN4 (potassium calcium-activated channel subfamily N member 4): activator, potentiator; ChEMBL, GuideToPharmacology
